Organism: Rattus norvegicus
Source: Gene Ontology annotations
Aspect: molecular function
Evidence codes: IBA biological aspect of ancestor; IEA electronic annotation; ISO sequence orthology; ISS sequence or structural similarity

Genes annotated directly (1):
- Plod3 (procollagen-lysine, 2-oxoglutarate 5-dioxygenase 3): enables, IEA; ISS; IBA; ISO

Shown not to apply (2):
- Plod1 (procollagen-lysine, 2-oxoglutarate 5-dioxygenase 1): enables, ISO
- Plod2: enables, ISO

GO term: procollagen glucosyltransferase activity
Catalysis of the reaction: UDP-glucose + 5-(D-galactosyloxy)-L-lysine-procollagen = UDP + 1,2-D-glucosyl-5-D-(galactosyloxy)-L-lysine-procollagen.
Identifier: GO:0033823
Parent terms: is a glucosyltransferase activity; is a catalytic activity, acting on a protein
